Organism: Mus musculus
Source: MSigDB 2026.2.Mm, Mammalian Phenotype Ontology

Members (11):
Bmp4, Cluap1, Fgfr1, Fn1, Foxf1, Isl1, Nodal, Pierce1, Trim28, Vps41, Zfp568

Gene set: MP_ABNORMAL_LATERAL_PLATE_MESODERM_MORPHOLOGY
any structural anomaly of the portion of the middle of the three primary germ layers of the embryo that resides on the periphery of the embryo, is continuous with the extra-embryonic mesoderm, splits into two layers enclosing the intra-embryonic coelom, and gives rise to body wall structures
Exact source: MP:0010117
